Organism: Rattus norvegicus
Source: Gene Ontology annotations
Aspect: molecular function
Evidence codes: IBA biological aspect of ancestor; IDA direct assay; IEA electronic annotation; ISO sequence orthology; ISS sequence or structural similarity; NAS non-traceable author statement

Genes annotated directly (7):
- Aqp1 (aquaporin 1): enables, ISS; ISO
- Cnga4 (cyclic nucleotide gated channel subunit alpha 4): enables, IDA PMID:22786723; IDA PMID:27405959; IDA PMID:9878057; IBA; 1 more
- Cngb3 (cyclic nucleotide gated channel subunit beta 3): enables, IBA; IEA; ISO
- Cnga2 (cyclic nucleotide gated channel subunit alpha 2): enables, IDA PMID:1697649; IDA PMID:18048449; IDA PMID:22786723; IDA PMID:27405959; 3 more
- Cnga3 (cyclic nucleotide gated channel subunit alpha 3): enables, NAS PMID:10984544; IDA PMID:11387380; IBA; IEA; 1 more
- Cngb1 (cyclic nucleotide gated channel subunit beta 1): enables, IDA PMID:21809342; IDA PMID:22786723; IBA; IEA; 1 more
- Cnga1 (cyclic nucleotide gated channel subunit alpha 1): enables, IDA PMID:18048449; IDA PMID:21809342; IBA; IEA; 1 more

GO term: intracellularly cGMP-activated cation channel activity
Enables the transmembrane transfer of a cation by a channel that opens when intracellular cGMP has been bound by the channel complex or one of its constituent parts.
Identifier: GO:0005223
Synonyms: intracellular cGMP activated cation channel activity; intracellular cGMP-activated cation channel activity
Parent terms: is a intracellularly cyclic nucleotide-activated monoatomic cation channel activity
